GO term: sulfate adenylyltransferase (ATP) activity
Species: Aspergillus nidulans FGSC A4
Database: Gene Ontology annotations
Description: Catalysis of the reaction: sulfate + ATP + H+ = adenosine 5'-phosphosulfate + diphosphate.
Identifier: GO:0004781
Synonyms: ATP:sulfate adenylyltransferase activity; sulphate adenylyltransferase (ATP) activity
Parent terms: is a sulfate adenylyltransferase activity
Aspect: molecular function
Evidence codes: IBA biological aspect of ancestor; IEA electronic annotation; IMP mutant phenotype; ISA sequence alignment

Genes annotated directly (1):
- sC (sulfate adenylyltransferase): enables, IMP PMID:5671427; IBA; IEA; ISA PMID:7770049
